Organism: Mus musculus
Source: MSigDB 2026.2.Mm, GO biological process

Members (24):
- Csgalnact2 (chondroitin sulfate N-acetylgalactosaminyltransferase 2)
- Chpf (chondroitin polymerizing factor)
- Chst13 (carbohydrate sulfotransferase 13)
- B3gat3 (beta-1,3-glucuronyltransferase 3)
- Chst7 (carbohydrate sulfotransferase 7)
- Chpf2 (chondroitin polymerizing factor 2)
- Xylt1 (xylosyltransferase 1)
- Csgalnact1 (chondroitin sulfate N-acetylgalactosaminyltransferase 1)
- Chst12 (carbohydrate sulfotransferase 12)
- Pxylp1 (2-phosphoxylose phosphatase 1)
- Chst3 (carbohydrate sulfotransferase 3)
- B3gat1 (beta-1,3-glucuronyltransferase 1)
- Slc35d1 (solute carrier family 35 (UDP-glucuronic acid/UDP-N-acetylgalactosamine dual transporter), member D1)
- B3gat2 (beta-1,3-glucuronyltransferase 2)
- Chsy1 (chondroitin sulfate synthase 1)
- Xylt2 (xylosyltransferase II)
- Chsy3 (chondroitin sulfate synthase 3)
- Cytl1 (cytokine-like 1)
- Chst11 (carbohydrate sulfotransferase 11)
- Ugdh (UDP-glucose dehydrogenase)
- Igf1 (insulin-like growth factor 1)
- B3galt6 (UDP-Gal:betaGal beta 1,3-galactosyltransferase, polypeptide 6)
- Slc35b2 (solute carrier family 35, member B2)
- Galnt3 (polypeptide N-acetylgalactosaminyltransferase 3)

Gene set: GOBP_CHONDROITIN_SULFATE_PROTEOGLYCAN_BIOSYNTHETIC_PROCESS
chondroitin sulfate proteoglycan biosynthetic process
Exact source: GO:0050650
